# mRNA guanylyltransferase activity

Organism: Candida tropicalis MYA-3404
Source: Gene Ontology annotations
Aspect: molecular function
Evidence codes: IEA electronic annotation

Catalysis of the reaction: GTP + (5')pp-Pur-mRNA = diphosphate + G(5')ppp-Pur-mRNA; G(5')ppp-Pur-mRNA is mRNA containing a guanosine residue linked 5' through three phosphates to the 5' position of the terminal residue.

Genes annotated directly (1):
- CGT1 (mRNA guanylyltransferase): enables, IEA

Identifier: GO:0004484
Synonyms: GTP:mRNA guanylyltransferase activity
Parent terms: is a RNA guanylyltransferase activity
